# cellular detoxification

Organism: Xenopus tropicalis
Source: Gene Ontology annotations
Aspect: biological process
Evidence codes: IBA biological aspect of ancestor

Any process carried out at the cellular level that reduces or removes the toxicity of a toxic substance. These may include transport of the toxic substance away from sensitive areas and to compartments or complexes whose purpose is sequestration of the toxic substance.

Genes annotated directly (1):
- lancl1 (LanC like glutathione S-transferase 1): involved in, IBA

Further genes annotated to more specific terms (17):
abcb6, adh4, adh5, akr1a1, aldh2, ccs, esd, gatd1, hagh, haghl, pnkd, prdx1, prdx2, prdx6, selenot, sod1, sod3

Identifier: GO:1990748
Parent terms: is a cellular process; is a detoxification; part of cellular response to toxic substance
Child terms with annotated genes: cellular oxidant detoxification (7); cellular detoxification of aldehyde (9); cellular detoxification of metal ion (1)
